aspartyl-tRNA aminoacylation
Xenopus tropicalis, Gene Ontology annotations

The process of coupling aspartate to aspartyl-tRNA, catalyzed by aspartyl-tRNA synthetase. The aspartyl-tRNA synthetase is a class-II synthetase. The activated amino acid is transferred to the 3'-OH group of an aspartic acid accetping tRNA.

Identifier: GO:0006422
Parent terms: is a tRNA aminoacylation for protein translation
Aspect: biological process
Evidence codes: IBA biological aspect of ancestor; IEA electronic annotation

Genes annotated directly (2):
- dars2 (aspartyl-tRNA synthetase 2, mitochondrial): involved in, IBA
- dars1 (aspartyl-tRNA synthetase 1): acts upstream of or within, IEA | involved in, IBA
